Organism: Homo sapiens
Source: DisGeNET, all sources
Class: Finding

Score 0.1 to 0.3 (7):
- BRAF (B-Raf proto-oncogene, serine/threonine kinase)
- CTNNB1 (catenin beta 1)
- RDH5 (retinol dehydrogenase 5)
- PRPH2 (peripherin 2)
- RHO (rhodopsin)
- RLBP1 (retinaldehyde binding protein 1)
- PRPF3 (pre-mRNA processing factor 3)

Disease: Progressive visual field defects
UMLS: C4024760
